histone ubiquitination (GO:0016574)
Drosophila melanogaster, FlyEnrichr library GO Biological Process GeneRIF

Set type: genes linked to the term through PubMed papers that mention both

Genes (12):
- Gcn5 (Gcn5 acetyltransferase)
- Dsk (Drosulfakinin)
- Jabba (jabba)
- HP1c (Heterochromatin Protein 1c)
- Mp (Multiplexin)
- 192347
- HDAC4 (Histone deacetylase 4)
- Asx (Additional sex combs)
- sturkopf (sturkopf)
- lwr (lesswright)
- CycD (Cyclin D)
- 8680145
